Organism: Homo sapiens
Source: Harmonizome dataset DISEASES Text-mining Gene-Disease Association Evidence Scores 2025
Set type: disease
Association: gene-disease associations from automated text-mining of biomedical literature
Measurement: association by text-mining

Genes (223):
DNAH11, DNAH5, ZIC3, CCDC40, DNAI1, CFAP53, DNAAF3, CCDC39, DNAI2, DNAAF4, LEFTY2, DNAAF1, CFC1, RSPH4A, RSPH9, DRC1, DNAH9, PKD1L1, MYRF, NODAL, MMP21, PITX2, DNAAF5, DNAH1, HYDIN,
DNAAF2, CCNO, DNALI1, FOXH1, RSPH1, CRELD1, TMEM98, DRC2, MNS1, DAND5, DRC4, SERPINE2, ZMYND10, ACVR2B, NME8, LRRC56, MMP23B, LEFTY1, GALNT11, CIROZ, CITED2, NKX2-5, MEGF8, INVS, GDF1,
FOXJ1, TBX5, DNAH6, HES7, GATA4, EVC2, DYNC2H1, MCIDAS, CFAP298, PRSS56, DYNC2LI1, IFT140, RPGR, SPAG1, OFD1, SPEF2, IFT27, CFAP52, KLHL26, DNAJB13, MYL7, MOSMO, IFT88, GOLGA8H, STRA6,
TBX6, MESP2, SHROOM3, CCDC59, TCTN3, DNAH17, KIF3A, DNHD1, NPHP4, ADGB, DUSP15, B9D1, SHH, PTK6, RIPPLY2, IFT20, NAA15, CFTR, CC2D2A, ANKRD11, NPHP3, PCDHA9, FUZ, CHD7, BBS1,
TBX20, GATA6, MGRN1, MYH6, BBS2, PKD1, PKD2, CPLANE1, SMAD9, PQBP1, TTC21B, NUP188, ZFPM2, C16orf82, FOXA2, TOGARAM1, PTPN11, OSTC, WDR35, CCDC142, PPIAL4F, ARGLU1, ARL13B, LAX1, NME7,
FOXF1, TMEM67, ALDH1A2, CRP, CEP290, SMAD2, RPGRIP1L, CEACAM5, BMP4, DNAH7, TBC1D32, DNAH12, VANGL2, IFT172, GOLGA8R, NR2F2, TCTN2, RDH10, GJA5, IFT80, RSPH3, GLI1, NOTO, WDR19, ALB,
C15orf40, HPX, KIF3B, PPIAL4D, RBP5, EVC, OR6N2, SCD5, C16orf78, LEO1, KMT2D, BBS5, NIPBL, CHRM3, SPAG17, C2orf81, DZIP1L, RABGAP1L, LRRTM1, ZIC1, POC5, CEP135, DNAH8, RNF151, KIF6,
TBX18, TMEM237, DNAH3, ARMC2, GPT, MED20, B9D2, C8orf74, F2, ITGB3BP, CFAP45, ZP1, DRC10, BCOR, CFAP300, BRICD5, PAX6, NEXMIF, LFNG, STK36, AK7, PABPN1L, PTCH1, MYH11, CC2D1A,
NEK9, MAF, TTC17, GLI3, UBE2B, PCSK6, GPT2, IFT122, AP1B1, SERPINA1, RNF20, GOLGA8T, TTC21A, HAND2, MKS1, MAPK8IP3, MKKS, MYH14, PPIAL4E, CCPG1, BBS4, PKHD1, GOLGA8Q

Gene set: Dextrocardia
